# 499 genes down-regulated by SARS-CoV-1 in Calu-3 cells from GSE148729

Organism: Homo sapiens
Source: Enrichr library COVID-19 Related Gene Sets 2021
Set type: gene sets from coronavirus studies: infection signatures, host interactors and screen hits
Resource: https://maayanlab.cloud/covid19/

Genes (468):
ABHD2 ACAA2 ACAT2 ACO1 ACP1 ACSF2 ACSM3 ACTL6A AGR2 AHCY AHNAK AHNAK2 AIF1L AK4 ALCAM ALDH16A1 ALDH2 ALDH7A1 ANAPC16 ANKRD9 ANP32E ANXA11 ANXA13 ANXA2 ANXA4
ANXA9 AP2M1 APLP2 APMAP APRT AQP1 ARHGAP11A ARHGDIB ARL6IP1 ARPC5 ARSD ASAH1 ATL3 ATP1A1 ATP5F1E ATP5ME ATP5MG ATP5PD ATP6AP2 ATP9A ATRAID AURKA BCAS1 BCAT2 BEX3
BIN1 BIRC5 BNIP3L BRI3BP BSG CA11 CA12 CAPS CARHSP1 CAT CAVIN1 CBX3 CBX5 CBX6 CCDC167 CCDC171 CCDC34 CCNA2 CCNB1 CCNB2 CD24 CD46 CD59 CD63 CDCA3
CDKN3 CENPA CENPF CETN2 CFI CFTR CHST9 CIT CLDN10 CLDN3 CMTM6 CNIH4 COA3 COL18A1 COMMD9 COPG2 COX11 COX16 COX17 COX6B1 COX7A2 COX7A2L COX7B COXFA4 CPD
CRIP2 CRYZ CST3 CTSD CTSH CTSV CYB5A CYBA CYP2U1 DARS2 DBI DCTPP1 DDC DHCR24 DHFR DMAC1 DNAAF3 DNAJC22 DPYSL2 DSEL DTYMK DYNC2I2 EBP ECH1 EEF1A1
EEIG2 EID1 EIF4EBP1 ELMOD2 EMP2 ENDOG ENO1 ERBB2 ETFB ETV1 FADS1 FAIM FAM162A FAM81A FCGRT FDFT1 FDPS FGFR3 FKBP8 FXYD3 FZD2 G6PD GABRP GALNT1 GALNT12
GGCT GJB1 GM2A GNG12 GNPNAT1 GOLIM4 GPALPP1 GPLD1 GPR160 GPSM2 GPX4 GSN GSTM3 GTSE1 GYS1 H2AC11 H2AC12 H2AZ1 H2AZ2 HACD3 HCFC1R1 HMCES HMGB1 HMGB3 HMGN3
HMGN5 HOMER2 HOXB7 HOXB8 HR HSBP1 IDH1 IDH2 IDI1 IFT122 IFTAP IKBIP IMPDH1 INF2 IQGAP3 ITM2A ITM2C JUP KCNMB4 KIAA0930 KIF20A KIF4A KLC4 KLHDC7A KRT19
LASP1 LDHA LDHB LGALS3 LGALS4 LIG1 LMAN2 LMBRD2 LMCD1 LMO4 LNPK LRRC20 LSM3 LSM4 LSM5 LTBP1 LYZ MACROD2 MAD2L1 MAOB MARCKS MBNL3 MDH1 MGAM2 MGMT
MGST3 MIF MLEC MNS1 MOGAT1 MPC2 MRPL13 MRPL33 MSI2 MSL3 MSMO1 MYH10 MYOM1 NAALADL2 NAGA NCAPD2 NCAPG NDRG1 NDUFA1 NDUFA13 NDUFA6 NDUFAB1 NDUFB11 NDUFB2 NDUFB3
NDUFB6 NDUFB7 NDUFS5 NDUFV1 NEB NEDD8-MDP1 NEK2 NFIA NHP2 NIBAN2 NIPAL3 NME1 NMRAL1 NOTCH3 NT5DC2 NUBP2 NUCKS1 NUDT3 NUDT5 NUF2 NYNRIN OAT OAZ1 OBSL1 ODAM
OLFM4 PAH PALMD PARK7 PBXIP1 PDGFD PDK1 PDK2 PDXK PERP PET100 PFN2 PGAP3 PGK1 PGM1 PGRMC1 PHGDH PIGK PIH1D1 PLA2R1 PLCE1 PLEKHB1 PLK1 PLS1 PLS3
PMEPA1 POLD2 POLR2J POLR2L PPCS PPIH PPOX PPP2R5D PPT1 PRC1 PRDX2 PRDX3 PRDX5 PRKACB PROM1 PRPS2 PRR11 PRR15L PRXL2A PSAP PTTG1 PTTG1IP PXMP4 QARS1 RAB11A
RAB11B RAB26 RARRES1 RASAL1 RBL2 REEP4 RNF128 ROMO1 ROR1 ROS1 RPA3 RPGRIP1L RPL13 RPL18 RPL3 RPL30 RPL39L RPL41 RPS15 RPS17 RPS20 RPS21 RPS23 RPS25 RPS28
RPS3 RPS3A RTL8B RTN3 S100A10 S100A6 SAPCD2 SC5D SCD SCGN SCP2 SDC1 SDHAF4 SEC14L2 SEC61G SELENOF SEMA4G SEPTIN2 SEPTIN9 SERINC5 SERPINA4 SERPINA5 SGO2 SH3BGRL2 SH3GLB2
SHMT1 SKA2 SLC12A2 SLC16A5 SLC25A20 SLC3A1 SLC44A4 SLC52A3 SNRPE SNRPG SORT1 SPAG5 SPC24 SPC25 SPOCK2 SPP1 SPR SRI SRP9 SSPN ST6GALNAC1 STEAP4 STK11 STMN1 STX10
SUN2 SVIP SYAP1 SYT11 TAGLN2 TBC1D16 TBCA TCN1 TES TEX15 TFPI2 TFRC THEM6 THRA TK1 TM4SF4 TM7SF2 TMA7 TMBIM6 TMEM139 TMEM160 TMEM205 TMEM213 TMEM258 TMEM59
TMSB4X TMT1A TNNT1 TOP2A TP53I11 TPD52L1 TPI1 TPM1 TPM4 TRAPPC6A TSPAN1 TSPAN13 TSPAN6 TSPAN8 TSPO TSTD1 TTYH3 TUBA1A TUBA4A TXN TXNDC12 UBE2C UFC1 UNC45A UPK1B
UQCR11 UQCRB UQCRC1 UQCRH UQCRQ UROD USH1C VAMP8 VAT1 VAV3 VILL VIM VMA22 VTCN1 YBX1 YPEL5 YWHAQ ZNF428

Study: GSE148729
